hsa-miR-517c-3p
Homo sapiens, DIANA-TarBase v9

Targets supported by HITS-CLIP (35):
BLTP1, CDKN1C, TMEM107, MED13, FEM1B, UBR5, HS6ST2, RAB18, TFPI2, GLCCI1, NUP155, RPN2, ZFP36L2, PDE3A, MAPK6, PEA15, HMBS, ACSL4, PRTG, DDX1, USP1, TOP2B, PLAGL2, REV1, NRARP,
POGZ, BTBD7, ENTREP3, POLGARF, SCFD1, POLG, FLNA, CDK13, PRKCA, ZFAND6
